Organism: Bos taurus
Source: Gene Ontology annotations
Aspect: cellular component
Evidence codes: IEA electronic annotation

Genes annotated directly (2):
- LAMB2 (laminin, beta 2 (laminin S)): part of, IEA
- LAMA4 (laminin subunit alpha 4): part of, IEA

GO term: laminin-421 trimer
A laminin complex composed of alpha4, beta2 and gamma1 polypeptide chains.
Identifier: GO:0043258
Synonyms: laminin-421 complex; laminin-9 complex
Parent terms: is a laminin trimer
